# postsynaptic cytosol (GO:0099524)

Organism: Mus musculus
Source: miEAA, GO Annotations indirect mature

microRNAs (123):
mmu-miR-30e-5p, mmu-miR-743b-5p, mmu-miR-466n-5p, mmu-miR-669f-3p, mmu-miR-329-3p, mmu-miR-18a-5p, mmu-miR-362-5p, mmu-miR-144-3p, mmu-miR-876-5p, mmu-miR-425-5p, mmu-miR-466a-5p, mmu-miR-449c-5p, mmu-miR-706, mmu-miR-1195, mmu-miR-449b, mmu-miR-466e-3p, mmu-miR-26a-5p, mmu-miR-466f-5p, mmu-miR-486a-5p, mmu-miR-466k, mmu-miR-687, mmu-miR-466j, mmu-miR-344e-3p, mmu-miR-1b-5p, mmu-miR-21a-5p,
mmu-miR-301b-3p, mmu-miR-374b-5p, mmu-miR-34c-5p, mmu-miR-669c-3p, mmu-miR-466m-5p, mmu-miR-149-5p, mmu-miR-466h-5p, mmu-miR-511-3p, mmu-miR-466l-5p, mmu-miR-34b-5p, mmu-miR-466q, mmu-miR-3473a, mmu-miR-494-3p, mmu-miR-340-5p, mmu-miR-34b-3p, mmu-miR-5125, mmu-miR-466i-3p, mmu-miR-466e-5p, mmu-miR-466p-3p, mmu-miR-124-3p, mmu-miR-466p-5p, mmu-miR-3084-3p, mmu-miR-7a-5p, mmu-miR-324-3p, mmu-miR-466d-3p,
mmu-miR-466f-3p, mmu-miR-666-3p, mmu-miR-129-5p, mmu-miR-1897-5p, mmu-miR-152-3p, mmu-miR-804, mmu-miR-34a-5p, mmu-miR-467g, mmu-miR-24-3p, mmu-miR-758-3p, mmu-miR-17-5p, mmu-miR-223-3p, mmu-miR-362-3p, mmu-miR-466a-3p, mmu-miR-217-5p, mmu-let-7b-5p, mmu-miR-3089-5p, mmu-miR-19a-3p, mmu-miR-541-5p, mmu-miR-466c-3p, mmu-miR-449a-5p, mmu-miR-9-5p, mmu-miR-1198-5p, mmu-miR-136-5p, mmu-miR-7b-5p,
mmu-miR-15a-5p, mmu-miR-370-3p, mmu-miR-297b-3p, mmu-miR-369-3p, mmu-miR-5101, mmu-miR-669m-5p, mmu-miR-568, mmu-miR-5107-5p, mmu-miR-467f, mmu-miR-148a-3p, mmu-miR-20a-5p, mmu-miR-1187, mmu-miR-466d-5p, mmu-miR-214-3p, mmu-miR-5135, mmu-miR-19b-3p, mmu-miR-883a-5p, mmu-miR-1943-5p, mmu-miR-205-5p, mmu-miR-146a-5p, mmu-miR-365-3p, mmu-miR-216a-5p, mmu-miR-709, mmu-miR-181a-5p, mmu-miR-410-3p,
mmu-miR-184-3p, mmu-miR-188-5p, mmu-miR-99b-5p, mmu-miR-301a-3p, mmu-miR-23a-5p, mmu-miR-146b-5p, mmu-miR-344d-3p, mmu-miR-466b-3p, mmu-miR-199a-3p, mmu-miR-1199-5p, mmu-miR-466i-5p, mmu-miR-148b-3p, mmu-miR-26b-5p, mmu-miR-696, mmu-miR-669m-3p, mmu-miR-298-5p, mmu-miR-665-3p, mmu-miR-335-3p, mmu-miR-466m-3p, mmu-miR-190a-5p, mmu-miR-499-5p, mmu-miR-466o-3p, mmu-miR-1958
